rough endoplasmic reticulum membrane
Schizosaccharomyces pombe, Gene Ontology annotations

The lipid bilayer surrounding the rough endoplasmic reticulum.

Identifier: GO:0030867
Synonyms: RER membrane; rough ER membrane
Parent terms: is a endoplasmic reticulum membrane; is a bounding membrane of organelle; part of rough endoplasmic reticulum
Child terms with annotated genes: signal recognition particle receptor complex (2); endoplasmic reticulum Sec complex (4); translocon complex (4)
Aspect: cellular component
Evidence codes: NAS non-traceable author statement

Genes annotated directly (4):
- sec62 (translocation subcomplex subunit Sec62): located in, NAS PMID:20826819
- sec63 (translocation subcomplex subunit Sec63): located in, NAS PMID:20826819
- sec66 (translocation subcomplex subunit Sec66): located in, NAS PMID:20826819
- sec67 (translocation subcomplex subunit Sec72): located in, NAS PMID:20826819

Complexes and other annotated entities (1):
- SEC62-SEC63 complex: located in, NAS PMID:20826819

Further genes annotated to more specific terms (6):
- sbh1 (translocon beta subunit Sbh1)
- sec61 (translocon alpha subunit Sec61)
- sec6102 (translocon subunit Sec61-like protein)
- srp101 (signal recognition particle receptor alpha subunit Srp101)
- srp102 (signal recognition particle receptor beta subunit Srp102)
- sss1 (translocon gamma subunit Sss1)
